Organism: Homo sapiens
Source: miEAA, GO Annotations indirect mature

microRNAs (235):
hsa-let-7b-5p, hsa-let-7c-5p, hsa-let-7d-5p, hsa-let-7f-5p, hsa-let-7g-5p, hsa-miR-1-3p, hsa-miR-101-3p, hsa-miR-10b-5p, hsa-miR-1180-3p, hsa-miR-1227-3p, hsa-miR-122b-5p, hsa-miR-124-3p, hsa-miR-1249-3p, hsa-miR-1266-3p, hsa-miR-1279, hsa-miR-128-3p, hsa-miR-1283, hsa-miR-1285-3p, hsa-miR-1304-3p, hsa-miR-130a-3p, hsa-miR-130b-3p, hsa-miR-132-3p, hsa-miR-1343-3p, hsa-miR-135b-5p, hsa-miR-137-3p,
hsa-miR-140-5p, hsa-miR-142-3p, hsa-miR-144-3p, hsa-miR-149-5p, hsa-miR-153-3p, hsa-miR-1538, hsa-miR-181a-5p, hsa-miR-181c-5p, hsa-miR-188-3p, hsa-miR-1908-5p, hsa-miR-192-5p, hsa-miR-193b-5p, hsa-miR-196a-3p, hsa-miR-198, hsa-miR-199a-5p, hsa-miR-19b-3p, hsa-miR-202-5p, hsa-miR-204-3p, hsa-miR-204-5p, hsa-miR-20a-5p, hsa-miR-212-3p, hsa-miR-215-5p, hsa-miR-216a-3p, hsa-miR-218-5p, hsa-miR-22-3p,
hsa-miR-24-3p, hsa-miR-2682-3p, hsa-miR-26a-5p, hsa-miR-26b-5p, hsa-miR-27a-3p, hsa-miR-27b-3p, hsa-miR-29b-3p, hsa-miR-3064-5p, hsa-miR-30a-5p, hsa-miR-30b-5p, hsa-miR-30c-5p, hsa-miR-30d-5p, hsa-miR-30e-5p, hsa-miR-3129-3p, hsa-miR-3151-3p, hsa-miR-3152-5p, hsa-miR-3153, hsa-miR-3156-5p, hsa-miR-3170, hsa-miR-3187-5p, hsa-miR-320a-3p, hsa-miR-324-5p, hsa-miR-326, hsa-miR-329-3p, hsa-miR-330-5p,
hsa-miR-342-3p, hsa-miR-34a-5p, hsa-miR-3529-5p, hsa-miR-362-3p, hsa-miR-3622b-5p, hsa-miR-365a-3p, hsa-miR-365b-3p, hsa-miR-3667-3p, hsa-miR-3681-3p, hsa-miR-3681-5p, hsa-miR-376c-3p, hsa-miR-379-5p, hsa-miR-3912-5p, hsa-miR-3927-3p, hsa-miR-3942-3p, hsa-miR-410-3p, hsa-miR-424-5p, hsa-miR-4252, hsa-miR-4284, hsa-miR-432-3p, hsa-miR-4423-5p, hsa-miR-4460, hsa-miR-4480, hsa-miR-4493, hsa-miR-449b-3p,
hsa-miR-4530, hsa-miR-4641, hsa-miR-4643, hsa-miR-4645-5p, hsa-miR-4646-5p, hsa-miR-4653-3p, hsa-miR-466, hsa-miR-4667-5p, hsa-miR-4668-3p, hsa-miR-4668-5p, hsa-miR-4670-3p, hsa-miR-4673, hsa-miR-4691-3p, hsa-miR-4700-5p, hsa-miR-4724-5p, hsa-miR-4727-3p, hsa-miR-4745-3p, hsa-miR-4747-3p, hsa-miR-4747-5p, hsa-miR-4772-3p, hsa-miR-4789-3p, hsa-miR-4793-3p, hsa-miR-4794, hsa-miR-484, hsa-miR-490-3p,
hsa-miR-496, hsa-miR-5003-5p, hsa-miR-500b-3p, hsa-miR-508-5p, hsa-miR-5189-5p, hsa-miR-5196-5p, hsa-miR-542-3p, hsa-miR-548a-5p, hsa-miR-548aa, hsa-miR-548ab, hsa-miR-548ac, hsa-miR-548ad-5p, hsa-miR-548ae-3p, hsa-miR-548ae-5p, hsa-miR-548ah-3p, hsa-miR-548aj-3p, hsa-miR-548ak, hsa-miR-548am-3p, hsa-miR-548am-5p, hsa-miR-548ap-3p, hsa-miR-548ap-5p, hsa-miR-548aq-3p, hsa-miR-548aq-5p, hsa-miR-548ar-5p, hsa-miR-548as-5p,
hsa-miR-548au-5p, hsa-miR-548ay-5p, hsa-miR-548az-5p, hsa-miR-548b-5p, hsa-miR-548bb-3p, hsa-miR-548bb-5p, hsa-miR-548c-3p, hsa-miR-548c-5p, hsa-miR-548d-3p, hsa-miR-548d-5p, hsa-miR-548h-3p, hsa-miR-548h-5p, hsa-miR-548i, hsa-miR-548j-3p, hsa-miR-548j-5p, hsa-miR-548n, hsa-miR-548o-5p, hsa-miR-548t-3p, hsa-miR-548t-5p, hsa-miR-548w, hsa-miR-548x-3p, hsa-miR-548y, hsa-miR-548z, hsa-miR-555, hsa-miR-5583-5p,
hsa-miR-5586-3p, hsa-miR-559, hsa-miR-561-3p, hsa-miR-582-5p, hsa-miR-605-5p, hsa-miR-612, hsa-miR-6126, hsa-miR-615-3p, hsa-miR-637, hsa-miR-6504-3p, hsa-miR-6504-5p, hsa-miR-6505-5p, hsa-miR-6512-3p, hsa-miR-6514-5p, hsa-miR-656-5p, hsa-miR-661, hsa-miR-663a, hsa-miR-664a-5p, hsa-miR-6720-5p, hsa-miR-6733-5p, hsa-miR-6739-5p, hsa-miR-6740-5p, hsa-miR-6742-3p, hsa-miR-6771-3p, hsa-miR-6781-3p,
hsa-miR-6783-3p, hsa-miR-6787-3p, hsa-miR-6787-5p, hsa-miR-6795-3p, hsa-miR-6817-3p, hsa-miR-6820-5p, hsa-miR-6826-3p, hsa-miR-6831-5p, hsa-miR-6836-3p, hsa-miR-6849-3p, hsa-miR-6849-5p, hsa-miR-6852-5p, hsa-miR-6855-5p, hsa-miR-6860, hsa-miR-6869-5p, hsa-miR-6873-3p, hsa-miR-6881-5p, hsa-miR-6887-3p, hsa-miR-6888-3p, hsa-miR-6890-3p, hsa-miR-7110-3p, hsa-miR-7152-5p, hsa-miR-7155-5p, hsa-miR-744-5p, hsa-miR-766-3p,
hsa-miR-7703, hsa-miR-7849-3p, hsa-miR-8063, hsa-miR-8083, hsa-miR-8089, hsa-miR-8485, hsa-miR-885-5p, hsa-miR-92a-3p, hsa-miR-939-3p, hsa-miR-98-5p

microRNA set: pharyngeal system development (GO:0060037)
